Gene group: WBP1/VOPP1 family
Species: Homo sapiens
Database: HGNC gene groups
Description: References: PMID:22120523.
Identifier: HGNC group 1564

Members (3):
- WBP1 (WW domain binding protein 1)
- WBP1L (WW domain binding protein 1 like)
- VOPP1 (VOPP1 WW domain binding protein)
